GO term: ferric iron binding
Species: Candida parapsilosis CDC317
Database: Gene Ontology annotations
Description: Binding to a ferric iron ion, Fe(III).
Identifier: GO:0008199
Parent terms: is a iron ion binding
Aspect: molecular function
Evidence codes: IEA electronic annotation

Genes annotated directly (2):
- HDX1: enables, IEA
- YFH1 (ferroxidase): enables, IEA
